# decreased ATP binding

Organism: Schizosaccharomyces pombe
Source: PomBase single-locus phenotype annotations

A molecular function phenotype in which occurrence of ATP binding by a gene product (usually a protein) in a mutant is decreased. The affected gene product may be encoded by the mutated gene, or by a different gene.

Genes whose perturbation gives this phenotype (1):
- arp2 (ARP2/3 actin-organizing complex actin-related protein subunit Arp2): arp2-E316K (amino_acid_mutation, Not assayed or wild type, Enzyme assay data) PMID:10588653; arp2-T12A (amino_acid_mutation, Not assayed or wild type, Enzyme assay data) PMID:10588653

Identifier: FYPO:0007454
Synonyms: reduced ATP binding
Parent terms: is a abnormal ATP binding
